Organism: Homo sapiens
Source: Harmonizome dataset CTD Gene-Disease Associations
Set type: disease
Association: gene-disease associations by manual literature curation
Measurement: association by literature curation

Genes (137):
- KL (klotho)
- PTGER2 (prostaglandin E receptor 2)
- LEPR (leptin receptor)
- TTC19 (tetratricopeptide repeat domain 19)
- IFNG (interferon gamma)
- GSR (glutathione-disulfide reductase)
- GPX1 (glutathione peroxidase 1)
- SOD1 (superoxide dismutase 1)
- CYP2E1 (cytochrome P450 family 2 subfamily E member 1)
- IL1B (interleukin 1 beta)
- CYP11A1 (cytochrome P450 family 11 subfamily A member 1)
- MAPK1 (mitogen-activated protein kinase 1)
- CAT (catalase)
- IL4 (interleukin 4)
- ACHE (acetylcholinesterase (Yt blood group))
- BDNF (brain derived neurotrophic factor)
- TNF (tumor necrosis factor)
- ENO1 (enolase 1)
- ACTB (actin beta)
- BCL2L1 (BCL2 like 1)
- BCL2 (BCL2 apoptosis regulator)
- PTGS2 (prostaglandin-endoperoxide synthase 2)
- CCL2 (C-C motif chemokine ligand 2)
- HSPA5 (heat shock protein family A (Hsp70) member 5)
- FABP3 (fatty acid binding protein 3)
- RELA (RELA proto-oncogene, NF-kB subunit)
- CYCS (cytochrome c, somatic)
- NQO1 (NAD(P)H quinone dehydrogenase 1)
- CASP3 (caspase 3)
- GCLC (glutamate-cysteine ligase catalytic subunit)
- SERBP1 (SERPINE1 mRNA binding protein 1)
- NOS2 (nitric oxide synthase 2)
- STAR (steroidogenic acute regulatory protein)
- GSK3A (glycogen synthase kinase 3 alpha)
- CCND1 (cyclin D1)
- SOD2 (superoxide dismutase 2)
- CYP1A1 (cytochrome P450 family 1 subfamily A member 1)
- HSPA9 (heat shock protein family A (Hsp70) member 9)
- CEBPD (CCAAT enhancer binding protein delta)
- PRDX4 (peroxiredoxin 4)
- LDHA (lactate dehydrogenase A)
- HSD11B2 (hydroxysteroid 11-beta dehydrogenase 2)
- ATF3 (activating transcription factor 3)
- PSMC4 (proteasome 26S subunit, ATPase 4)
- EEF1G (eukaryotic translation elongation factor 1 gamma)
- NFKB1 (nuclear factor kappa B subunit 1)
- CASP9 (caspase 9)
- FOS (Fos proto-oncogene, AP-1 transcription factor subunit)
- DHPS (deoxyhypusine synthase)
- IL10 (interleukin 10)
- GSTP1 (glutathione S-transferase pi 1)
- CYP19A1 (cytochrome P450 family 19 subfamily A member 1)
- GSK3B (glycogen synthase kinase 3 beta)
- PSMB5 (proteasome 20S subunit beta 5)
- CCND2 (cyclin D2)
- NR1I2 (nuclear receptor subfamily 1 group I member 2)
- ARF5 (ARF GTPase 5)
- C3 (complement C3)
- MAPK3 (mitogen-activated protein kinase 3)
- ZEB1 (zinc finger E-box binding homeobox 1)
- DDIT4 (DNA damage inducible transcript 4)
- RPL14 (ribosomal protein L14)
- NACA (nascent polypeptide associated complex subunit alpha)
- HMOX1 (heme oxygenase 1)
- ERBB3 (erb-b2 receptor tyrosine kinase 3)
- MYL6 (myosin light chain 6)
- PHGDH (phosphoglycerate dehydrogenase)
- FSHB (follicle stimulating hormone subunit beta)
- RBP1 (retinol binding protein 1)
- BAX (BCL2 associated X, apoptosis regulator)
- MT3 (metallothionein 3)
- HSPA4 (heat shock protein family A (Hsp70) member 4)
- IL2 (interleukin 2)
- ENO2 (enolase 2)
- G6PD (glucose-6-phosphate dehydrogenase)
- VEGFA (vascular endothelial growth factor A)
- SLC11A2 (solute carrier family 11 member 2)
- PHB1 (prohibitin 1)
- VIM (vimentin)
- MCL1 (MCL1 apoptosis regulator, BCL2 family member)
- KCNJ5 (potassium inwardly rectifying channel subfamily J member 5)
- CEBPB (CCAAT enhancer binding protein beta)
- PARP1 (poly(ADP-ribose) polymerase 1)
- MGP (matrix Gla protein)
- NAMPT (nicotinamide phosphoribosyltransferase)
- EGFR (epidermal growth factor receptor)
- ESR1 (estrogen receptor 1)
- FAM107A (family with sequence similarity 107 member A)
- GOT1 (glutamic-oxaloacetic transaminase 1)
- EEF2 (eukaryotic translation elongation factor 2)
- HSPA1A (heat shock protein family A (Hsp70) member 1A)
- ZFP36 (ZFP36 zinc finger CCCH-type)
- HSPB1 (heat shock protein family B (small) member 1)
- PGD (phosphogluconate dehydrogenase)
- PDIA3 (protein disulfide isomerase family A member 3)
- MAPK8 (mitogen-activated protein kinase 8)
- AKT1 (AKT serine/threonine kinase 1)
- NRTN (neurturin)
- SHBG (sex hormone binding globulin)
- SLC2A2 (solute carrier family 2 member 2)
- PRDX2 (peroxiredoxin 2)
- PDGFA (platelet derived growth factor subunit A)
- ATP5PO (ATP synthase peripheral stalk subunit OSCP)
- TRAF4 (TNF receptor associated factor 4)
- CCS (copper chaperone for superoxide dismutase)
- MAPK11 (mitogen-activated protein kinase 11)
- CALR (calreticulin)
- HSD11B1 (hydroxysteroid 11-beta dehydrogenase 1)
- DNM1L (dynamin 1L)
- TNFRSF25 (TNF receptor superfamily member 25)
- CBL (Cbl proto-oncogene)
- MYC (MYC proto-oncogene, bHLH transcription factor)
- ABHD4 (abhydrolase domain containing 4, N-acyl phospholipase B)
- CREB1 (cAMP responsive element binding protein 1)
- ALDH5A1 (aldehyde dehydrogenase 5 family member A1)
- STAT5B (signal transducer and activator of transcription 5B)
- TGFA (transforming growth factor alpha)
- LEP (leptin)
- NFE2L2 (NFE2 like bZIP transcription factor 2)
- SUPT4H1 (SPT4 homolog, DSIF elongation factor subunit)
- TP53 (tumor protein p53)
- GPX3 (glutathione peroxidase 3)
- PSMC2 (proteasome 26S subunit, ATPase 2)
- ALPL (alkaline phosphatase, biomineralization associated)
- CAPG (capping actin protein, gelsolin like)
- PSMA1 (proteasome 20S subunit alpha 1)
- DLD (dihydrolipoamide dehydrogenase)
- GRB2 (growth factor receptor bound protein 2)
- RBBP4 (RB binding protein 4, chromatin remodeling factor)
- HSD17B3 (hydroxysteroid 17-beta dehydrogenase 3)
- GADD45A (growth arrest and DNA damage inducible alpha)
- PSMB3 (proteasome 20S subunit beta 3)
- FBLN1 (fibulin 1)
- CASP8 (caspase 8)
- CDKN1B (cyclin dependent kinase inhibitor 1B)
- NR3C1 (nuclear receptor subfamily 3 group C member 1)
- CTSB (cathepsin B)

Set: Infertility
Inability to reproduce after a specified period of unprotected intercourse. Reproductive sterility is permanent infertility. (Experimental Factor Ontology, EFO_0000545)
Link: http://ctdbase.org/detail.go?type=disease&acc=MESH:D007246
